Abetalipoproteinemia
Homo sapiens, Enrichr library Rare Diseases AutoRIF ARCHS4 Predictions

Set type: genes associated with a disease
Resource: https://amp.pharm.mssm.edu/geneshot/

Genes (200):
A1CF, A2M, AADAC, ABCB4, ABCC2, ABCC6, ABCG5, ABCG8, ACAA1, ACOT12, ACOX2, ACSM2A, ACSM2B, ACSM5, ADH1A, ADH1C, ADH4, ADH6, AFM, AGFG2, AGT, AGXT, AGXT2, AHSG, AKR1C4,
ALB, ALDH4A1, AMBP, AMDHD1, ANG, ANGPTL3, AOX1, APCS, APOA2, APOA5, APOC1, APOC2, APOC3, APOC4-APOC2, APOF, APOH, APOM, ARG1, ASGR1, ASGR2, ASL, BAAT, BHMT2, C1RL, C2,
C3, C3P1, C4A, C4B, C4BPA, C5, C6, C8A, C8B, C9, CERS2, CFB, CFHR2, CFHR3, CFHR4, CFHR5, CFI, CPB2, CYP27A1, CYP2A6, CYP2C18, CYP2C8, CYP2C9, CYP2D6, CYP2E1,
CYP4A11, CYP4A22, CYP4F12, CYP4F2, CYP8B1, DPYS, EHHADH, ENTPD5, EPHX1, F11, F12, F13B, F2, F5, F7, F9, FGA, FGB, FGG, FGL1, FMO3, FMO5, FTCD, FURIN, G6PC1,
GCKR, GJB1, GLUD1, GLYCTK, GPT, GYS2, H6PD, HAO1, HAO2, HGD, HGFAC, HNF4A, HP, HPD, HPN, HPR, HPX, HRG, HSD17B6, HYAL1, INHBC, ITIH1, ITIH2, ITIH3, ITIH4,
KHK, KNG1, LRP5, MAT1A, MBL2, MGAT4B, MLXIPL, MOGS, MST1, MST1P2, MTND4P20, NAT2, NR1H4, NR1I2, NUCB1, OAF, ORM1, ORM2, OTC, PAH, PC, PCK1, PCK2, PCYT2, PGLYRP2,
PLG, PLGLB2, PON1, POR, PROC, PRODH2, RBP4, RBP5, RP4-608O15.3, RP5-966M1.6, RRBP1, RXRA, SAA4, SDS, SEC16B, SELENOP, SEMA4G, SEPHS2, SERPINA1, SERPINA11, SERPINA4, SERPINA5, SERPINA7, SERPINC1, SERPIND1,
SERPINF2, SLC22A1, SLC22A7, SLC25A47, SLC26A1, SLC28A1, SLC2A2, SLC38A3, SLC39A14, SLCO1B1, SMLR1, TAT, TDO2, TF, TFR2, TMBIM1, TMPRSS6, TMT1A, UGT1A3, UGT1A4, UGT2B10, UGT2B4, UGT2B7, UROC1, VTN
